abnormal cell cycle
Mus musculus (genes given as human orthologs), Harmonizome dataset MPO Gene-Phenotype Associations

failure to progress or abnormal progression through the stages of the cell cycle (Mammalian Phenotype Ontology, MP_0003077)

Link: http://www.informatics.jax.org/searches/Phat.cgi?id=MP:0003077
Set type: phenotype
Association: gene-phenotype associations from phenotyping studies of knockout mice
Measurement: association by various assays depending on phenotype

Genes (212):
AIFM1, ATM, ATOH7, ATR, AURKA, AURKB, B4GALT1, BIRC5, BIRC6, BRAP, BRCA1, BRCA2, BRD2, BTRC, BUB1, BUB1B, BUB3, CACYBP, CBX7, CCNA2, CCNF, CD79A, CDC20, CDC25A, CDCA8,
CDK2, CDK4, CDK5RAP2, CDKN1A, CDKN2A, CDX2, CENPA, CENPC, CENPE, CHD2, CHEK1, CHEK2, CHFR, CIMAP3, CIRBP, COMMD3-BMI1, COPS8, CPAP, CTNND1, CUL3, CUL4A, CUX2, DCAF1, DDX11, DIAPH3,
DICER1, DIDO1, DNA2, DPH1, E2F1, E2F3, E4F1, EDNRB, EEF1E1, EGR1, EIF6, EN1, ESCO2, EYA1, FANCC, FANCM, FBXO5, FIGN, FNTB, FOXK1, FOXM1, FZR1, GABPA, GADD45A, GFI1,
GIGYF2, GLRX3, GMNN, GNL3, GPX1, H3-3A, HAT1, HDAC1, HDAC3, HIPK2, HLA-DOA, HMGN1, HSPB1, HUS1, IFT122, IGF2BP1, ING1, ITGB1, JDP2, JUND, KAT14, KAT8, KDM5A, KIF18A, KIF20B,
LATS1, LATS2, LIG3, LMNA, LZTS1, MAD1L1, MAD2L1, MAFB, MAGOH, MASTL, MBD4, MCM2, MCM4, MCM9, MCPH1, MDM2, MDM4, MED1, MIF, MIS18A, MRE11, NBN, NEK7, NFYA, NONO,
NPM1, NUPR1, NUSAP1, PARP1, PARP2, PATZ1, PAX3, PAXIP1, PDS5A, PDS5B, PHACTR4, PKHD1, PLK1, PLK2, PLK3, PLK4, PLRG1, POLB, PPP4C, PPP5C, PRDX1, PRICKLE1, PRIMPOL, PRMT2, PRMT6,
PSME3, PTPN6, PTTG1, RAE1, RB1, RBBP8, RBM3, RBX1, RECQL, RECQL5, REL, RGPD1, RIF1, RNF168, RNF7, RPL24, RPL29, RPS6, RTEL1, SETD7, SIN3B, SIRT1, SIRT2, SMARCA1, SMC1A,
SP2, SPART, SPI1, STAG1, STAT1, STK11, SUDS3, SYF2, TACC3, TADA3, TDP2, TGIF1, TGS1, TMOD3, TMPO, TNFRSF18, TOPBP1, TP53, TP53BP1, TP53BP2, TP73, TPP2, TPX2, TRIM28, TSG101,
TSPYL2, TTYH1, TUBG1, TYK2, UBA3, UBC, UHMK1, UIMC1, USP44, WNT6, YWHAE, ZNF830
